Organism: Homo sapiens
Source: Harmonizome dataset GeneRIF Biological Term Annotations
Set type: biological term
Association: gene-biological term associations from literature-supported statements describing functions of genes
Measurement: association by literature curation

Genes (7):
PKD1, ELAVL1, PCBP2, FN1, AR, LARS1, PCBP1

Gene set: cp1
